CREBL2 (cAMP responsive element binding protein like 2)
Homo sapiens, ChEA3 tissue library, retina

Content: genes co-expressed with the factor in samples of this tissue

Co-expressed genes (300):
MPC1, LMBRD1, SNX25, NUDT12, TMEM59, LRRC43, ETFRF1, RNF13, MORN2, VWA5A, TIGD2, CDKN1B, ABCD3, LNX2, ARV1, PEX7, OGDHL, UQCRB, TEF, NME5, SLC16A1, DCTN6, NDUFC1, CRYL1, CISD1,
PLAAT5, NDUFA1, CYB5R1, ADPRH, ALDH9A1, DHX32, ACP5, PRMT9, ST6GALNAC2, FAM120AOS, RNF14, REEP5, ASB13, ARL1, SPART, ABHD13, ADD3, CFI, NFU1, ORC3, TMEM9B, LYPLAL1, CDR2, FAM53B, MDH1,
ATAD1, TMBIM4, NT5DC1, ATP5F1C, C16orf96, TMCO1, IFT70B, PPP2R5A, CREG1, SEC14L2, KCNJ13, ASAH1, RGL1, CERS4, SGMS1, GDPD5, ERLEC1, USP38, HDDC3, TRIQK, TMEM167B, PJA2, CCDC121, TMEM86A, COPS4,
KATNA1, DNAJC1, KBTBD7, ERLIN2, NOAZFP, NDUFB4, RBMXL1, UFSP2, SLC45A4, UNC50, B4GALT6, MAP9, RLN1, BTD, SMIM30, ANAPC13, UQCRC2, TOMM7, AQP11, TXNDC11, CCDC126, RGN, HDAC11, METTL24, ATPAF1,
C4A, SLC30A5, ZNF853, SLC24A5, RAB4A, RDH11, SULF1, RASSF8, CNIH1, PPA2, SLC39A12, EMC2, SARAF, C3orf18, SOD1, MFAP3L, WASHC3, PPARGC1A, HIBADH, WARS2, GEM, IFT46, LGALS12, CDO1, ADSS1,
CYP39A1, AKTIP, AC007325.2, SMIM19, TEX2, CTC-435M10.3, PHYHD1, SESN3, TLCD4, IFT70A, SELENOF, AP5M1, TCEAL8, SEPTIN8, AP1S2, NALCN, ERMAP, OSBPL1A, WLS, ARL6IP5, RRAGD, SYS1, RHOBTB2, COX7A2L, TTYH2,
INPP5K, OGDH, CAB39L, ZDHHC4, ACO2, AXIN2, PDLIM3, ITM2B, PRKCQ, CBX3P8, GORASP1, SELENOW, LYRM9, AK8, SLC7A2, TAX1BP1, PRXL2A, KAT14, LPL, EBAG9, ERMN, NMNAT3, CDC14B, ENPP2, IL34,
SLC4A4, EPB41L4B, BTC, ATP6V0E2, KGD4, SOSTDC1, STK39, DCAF11, ACTR10, ATRAID, ZBTB22, ZMYND15, FUNDC1, ANKMY2, CCDC110, NDUFA8, IFTAP, GOLGA7, PRNP, DNAJB9, MYO7A, WDR25, KCNQ1, ZNF672, RAB38,
GSPT2, SAP18, FAM174A, COMMD10, UNC5B, FOCAD, RTP4, TOR1AIP1, MAGEH1, TADA2B, PTEN, SMIM26, ZFAND6, ABI1, ATP5PB, HELQ, LINC03040, RNF150, PI4K2A, RDH10, SNTA1, CD79B, ST3GAL4, ARHGAP42, HADHB,
COX4I2, SLC45A2, COX7B, CA11, UQCRFS1, NCOA4, TUBA8, RHCE, ALDOA, SDC2, ITGB4, CYP27A1, TMED10, GEMIN8P4, PITPNA, CSPG5, EXTL3, PHYH, CAMLG, CTBS, SERPINF2, ABCG1, MPI, MFRP, BCO1,
MFF, BDH2, RP11-343C2.11, UMAD1, CDK18, COXFA4, RASGEF1A, PLEKHO2, USP51, TM9SF2, SLC13A3, DUSP4, TCN2, HSD17B12, R3HCC1, NANOS1, PMS2P9, ITPKC, PLD5, FAM13A, MRPL54, OSCP1, TMLHE, SLC9B2, GPR143,
TTR, LRAT, CABCOCO1, KBTBD3, PRMT6, EAPP, TMEM205, TMEM125, RP11-326A19.5, TTLL4, EFHC2, STK24, C16orf86, ARHGEF3, AC004754.3, PEX12, COX8A, CLCN3, SERINC1, ZSWIM5P2, CAPN3, BAIAP2, TNFRSF14, COX6A1, HSD17B8
